# PURB (purine rich element binding protein B)

Organism: Homo sapiens
Source: ChEA3 tissue library, lung
Content: genes co-expressed with the factor in samples of this tissue

Co-expressed genes (300):
PUM2 PICALM ZCCHC14 TCF20 FAM120A WDR26 CAMSAP2 SP1 USP24 SYNCRIP CTNND1 ICE1 ZC3H12C CDK13 RASAL2 TET3 PAFAH1B1 TJP2 STRN ZC3H11A NOTCH2 RCOR1 DYRK1A RYK UBP1
CTNNB1 AFF4 SPRED1 SMCR8 TRIP12 ATXN1L KLHDC10 FAM168A DICER1 ATP13A3 ANKIB1 SEC16A EPC2 TJP1 UBR5 PKP4 PRRC2B MED13 FMNL2 YAP1 IGF2R CDC42BPB MTOR ARHGEF11 RBM27
FBXO11 PKN2 POGZ NBPF10 CRAMP1 DIP2B WDFY3 EIF4G1 PCDHB12 CDV3 GTF2I MCL1 PRKCI ARHGAP5 OTUD4 KIF1B ARFGEF1 TRIO CREBBP DYNC1H1 UHMK1 TNRC18 KDM2A MDN1 RBAK
ASXL1 HNRNPA3 PHF2 PBX2 ESYT2 MED13L ECPAS CCDC6 UBR3 DDX3X PPP3R1 PPP4R1 CLOCK FAM199X TRIM25 PRR14L ZFP91 HECTD1 AFDN STK35 HTT ARHGEF12 ZNF664 GTF3C4 SBNO2
MFN1 MAML1 ELK4 NUFIP2 DYNLL2 PTPRF TARBP1 CHD8 PDS5A LMTK2 APP ITPRIPL2 YES1 EP300 SETDB1 SPIN1 SERBP1 RAD23B TENT4A SLK INO80 KPNA4 NOP9 ERBIN RP11-2C24.9
TMEM131 KMT2D EDEM3 PAK2 DLG1 NR2C2 KDM3B SPRED2 ITPR3 RAPH1 ACIN1 HUWE1 MPRIP ABCD3 PSME4 USP7 FHIP1A YWHAG ANKRD50 OSBPL9 MAP3K2 BAG6 RANBP2 SVIL ZBTB44
NCKAP1 PI4K2B AHR SUCO ATG2B FNBP1L AKAP11 CHD4 ITPRID2 MIB1 MLLT1 HNRNPUL2 FAM20B KIAA1671 DDX17 FAR1 MSL1 HOOK1 CAMSAP1 ENAH MTX3 CDC50A SPOPL TRIM44 SPAG9
BLTP2 BTBD7 SH3RF1 ATP2C1 BRPF3 ARFGEF2 TANC1 DDI2 ARL5B BCL9 GPR107 ITGAV ZDHHC20 DNAJC13 ZBTB41 ARHGAP35 RAVER2 TMEM181 CHD3 KIDINS220 PTBP3 MYH9 EFR3A INTS1 SETD1B
DYNC1LI2 SCARB2 SKI SUN1 SEPTIN10 NFE2L3 TRRAP U2SURP XPO1 NSD1 CLDN12 ZFYVE16 FAM168B NUS1 CTNNA1 RAP1GAP2 AHNAK DESI2 APLP2 C5orf24 TAF5L GRHL2 CDC42BPG TAB3 IPO7
RCC2 SOWAHC POGK OTUD3 CD2AP CEP170B CPSF7 SPCS3 KHNYN PIK3CA AGAP1 PPP4R2 PTGFRN TNRC6A CMTM4 ACVR1B OXSR1 DHX9 TBC1D9 KITLG NUP153 TOMM20 FZD6 RAPGEF2 JOSD1
CTAGE8 DDX6 ZNF704 PALS1 TOP2B AP1G1 RP11-110I1.5 PAWR HS2ST1 UPF1 ANKFY1 SERINC5 LMBRD2 ZNF609 SELENOI RNF217 CUL4B PPIP5K1 ATXN7L3 RXRA PIK3C2A TANC2 AFF1 SRRM2 RALGAPB
TMTC2 VAV2 GLS IRF2BP2 KIF13A VPS54 RLIM PITPNM3 LARP1 HIRA CTBP2 OSMR SH3D19 QKI FUBP1 ZC3H7B RP11-478C6.6 NUP58 TEP1 ZNF318 ZNF736 BRWD3 TM9SF3 SETD7 DST
